# Neoplasms, Multiple Primary

Organism: Homo sapiens
Source: Harmonizome dataset HuGE Navigator Gene-Phenotype Associations
Set type: phenotype
Association: gene-phenotype associations by automated GWAS curation
Measurement: genetic association by text-mining

Genes (58):
- GSTP1 (glutathione S-transferase pi 1)
- IL4 (interleukin 4)
- MTR (5-methyltetrahydrofolate-homocysteine methyltransferase)
- TMEM127 (transmembrane protein 127)
- PDGFRA (platelet derived growth factor receptor alpha)
- SDHD (succinate dehydrogenase complex subunit D)
- KRAS (KRas proto-oncogene, GTPase)
- TNF (tumor necrosis factor)
- GSTT1 (glutathione S-transferase theta 1)
- MLH1 (mutL homolog 1)
- BRCA2 (BRCA2 DNA repair associated)
- ERCC2 (ERCC excision repair 2, TFIIH core complex helicase subunit)
- MYH1 (myosin heavy chain 1)
- MC1R (melanocortin 1 receptor)
- MSH6 (mutS homolog 6)
- NAT2 (N-acetyltransferase 2)
- TP53 (tumor protein p53)
- NF1 (neurofibromin 1)
- XRCC3 (X-ray repair cross complementing 3)
- CYP1A1 (cytochrome P450 family 1 subfamily A member 1)
- XRCC1 (X-ray repair cross complementing 1)
- VHL (von Hippel-Lindau tumor suppressor)
- EGFR (epidermal growth factor receptor)
- APC (APC regulator of Wnt signaling pathway)
- GSTM1 (glutathione S-transferase mu 1)
- OGG1 (8-oxoguanine DNA glycosylase)
- NUDT1 (nudix hydrolase 1)
- SEM1 (SEM1 26S proteasome subunit)
- SDHC (succinate dehydrogenase complex subunit C)
- BRCA1 (BRCA1 DNA repair associated)
- SULT1A1 (sulfotransferase family 1A member 1)
- RB1 (RB transcriptional corepressor 1)
- CCND1 (cyclin D1)
- NBN (nibrin)
- NRAS (NRAS proto-oncogene, GTPase)
- DNAH1 (dynein axonemal heavy chain 1)
- MITF (melanocyte inducing transcription factor)
- NAT1 (N-acetyltransferase 1)
- SDHAF2 (succinate dehydrogenase complex assembly factor 2)
- MSH2 (mutS homolog 2)
- SDHB (succinate dehydrogenase complex iron sulfur subunit B)
- MAX (MYC associated transcriptional regulator X)
- RET (ret proto-oncogene)
- CYP2D6 (cytochrome P450 family 2 subfamily D member 6 (gene/pseudogene))
- HFE (homeostatic iron regulator)
- CDK4 (cyclin dependent kinase 4)
- CDKN2A (cyclin dependent kinase inhibitor 2A)
- PIK3CA (phosphatidylinositol-4,5-bisphosphate 3-kinase catalytic subunit alpha)
- GSTM3 (glutathione S-transferase mu 3)
- CYP17A1 (cytochrome P450 family 17 subfamily A member 1)
- MUTYH (mutY DNA glycosylase)
- BRAF (B-Raf proto-oncogene, serine/threonine kinase)
- LRFN2 (leucine rich repeat and fibronectin type III domain containing 2)
- CHEK2 (checkpoint kinase 2)
- KIT (KIT proto-oncogene, receptor tyrosine kinase)
- MTHFR (methylenetetrahydrofolate reductase)
- CYP2E1 (cytochrome P450 family 2 subfamily E member 1)
- FGFR3 (fibroblast growth factor receptor 3)
